Organism: Macaca mulatta
Source: Gene Ontology annotations
Aspect: biological process
Evidence codes: IEA electronic annotation

Genes annotated directly (3):
- METTL16 (methyltransferase 16, RNA N6-adenosine): involved in, IEA
- QKI (QKI, KH domain containing RNA binding): involved in, IEA
- ZFP36 (ZFP36 ring finger protein): involved in, IEA

GO term: negative regulation of 3'-UTR-mediated mRNA stabilization
Any process that stops, prevents or reduces the frequency, rate or extent of 3'-UTR-mediated mRNA stabilization.
Identifier: GO:1905869
Synonyms: down regulation of 3'-untranslated region-mediated mRNA stabilization; down regulation of 3'-UTR-mediated mRNA stabilization; down-regulation of 3'-untranslated region-mediated mRNA stabilization; down-regulation of 3'-UTR-mediated mRNA stabilization; downregulation of 3'-untranslated region-mediated mRNA stabilization; downregulation of 3'-UTR-mediated mRNA stabilization
Parent terms: is a negative regulation of biological process; is a positive regulation of mRNA catabolic process; is a regulation of 3'-UTR-mediated mRNA stabilization
Regulates: negatively regulates 3'-UTR-mediated mRNA stabilization
